Transcription factor: E2F7 (E2F transcription factor 7)
Species: Homo sapiens
Database: ChEA3 tissue library, brain
Content: genes co-expressed with the factor in samples of this tissue

Co-expressed genes (300):
DPPA5P2 REG3G ATP5PBP2 PTP4A1P6 PCNA CTD-2521M24.10 HMGB1P44 RRM2 DEK MCM4 DTL CENPU ATAD2 HBBP1 H2AZ1 NASP HELLS DHFR GATA4 HMGN2 GLI3 C11orf42 TYMS NPM1 UBE2T
H3C12 RNASEH2CP1 IGF2BP1 H2AC11 H2AC12 DNMT1 PCLAF CDCA5 HMGB2 RNASEH2A SNRPE SERBP1 SNRPCP2 CYREN TMEM97 YBX1 MKI67 GINS1 HMGN1 HNRNPD CDT1 MYBL2 FBXO5 RPLP0 CTC-394G3.1
EXO1 UHRF1 RRM1 HNRNPA2B1 RFC3 ZWINT SMC4 RP11-15P13.1 PTMA DUT CDC25A POLR1F GMNN RAD51AP1 PA2G4 RAN SMARCC1 FRG2 SRSF7 NPY5R RPS3 TOMM5 HMGA2 WDR76 PABPC1
MRPS6P2 CBX3 SDF2 CDCA7L MAD2L1 MCM10 HSPD1 H2AC17 FRG2KP CDC6 BLM SNRPG SRSF10 NAP1L1 GJC1 TMPO SRSF2 MTND4P16 DNA2 H4C3 GOLGA8IP PAICS EEF1B2 CLIC1 HMGB1P5
SKA3 POLQ RANBP1 H1-5 BLMH SPC25 NUP62 H1-2 H2AC18 HNRNPR HNRNPC NCAPH NUSAP1 SSX2B GINS2 MDK PRKDC BRCA2 PTBP1 HMGB1 OMD SET RACK1 HNRNPM HNRNPA1
DIAPH3 CSE1L SMC2 LMNB1 GLO1 RPL35 HAUS1 NCAPG SNRPC CENPK CDC45 TRA2B CENPM CDK2AP1 PRIM1 CENPN FEN1 SKP2 H1-3 EZH2 HNRNPF BRCC3 H1-4 MGME1 MRPL14
RPL18A CLSPN CHEK1 DSCC1 HDAC2 TPX2 BARD1 ATAD5 NUCLEOLIN RPS25 TMX1 BRIP1 RBMX ARHGAP11A MELK NCAPG2 LIG1 SUMO2 SNRPB TUBB6 MMP11 SSRP1 HAUS8 OSTC TXN
NUP210 HMGB3 SOCS5P2 CCNA2 SSB RPL12 RBBP8 RPL27 SNRPD1 TFAM SRP9 CDCA4 HNRNPAB H2AX NME1 SUPT16H RPL23A AC016739.2 NDUFA6 MCM3 ESCO2 LBR BIRC5 TICRR FAM217A
H2AC20 RPL19 METAP2 TMSB15A HJURP DHX9 NDC80 NUDT1 RPS13 RPS17 GNG5 H3-3A CCT5 LSM4 RPL10A JPT2 TCF3 PRR11 SHCBP1 H2AC13 SNRPD3 SNRPF NME4 ASF1B KIF4A
GGH SLA2 CCND1 KIF2C COA1 ODC1 HMGN3 BTF3 RPL35A NKX2-1 EXOSC8 CEP152 PDIA6 CBY1 FANCI EIF4EBP1 STRA13 CENPV KIF18B STIL CBX1 KHDRBS1 RCC2 RPS5 TRBJ2-5
RPS2 SNRPFP4 RPL5 NXN RPS18 CTD-2312P21.1 ANP32B TMA7 CENPW RPL36 IGF2BP2 RPS19 ILF3 KIF11 IGF2BP3 BRCA1 CENPH XRCC5 RPL17-C18orf32 RP11-805L22.2 CTB-63M22.1 IFT25 CKS2 RPS16 KRTAP9-12P
FAM166AP9 RPLP2 POLA2 DNAJC21 CHAF1B NONO ENY2 RFPL4AP1 FANCD2 RPL21 TRDJ4 OR12D1 FGFBP3 RBBP7 CDCA7 RP11-395E19.4 RPL11 CECR2 CTC-233O10.1 RPS2P25 NTF6B CKAP4 XIRP2 TRBJ2-2 HINT1
